rhabdomere R2
Drosophila melanogaster, FlyBase phenotype annotations (phenotypic class, or the anatomical structure affected)

Any rhabdomere (FBbt:00004212) that is part of some photoreceptor cell R2 (FBbt:00004215).

Identifier: FBbt:00004216
Parent terms: is a rhabdomere of eye photoreceptor cell; part of photoreceptor cell R2

Genes whose perturbation gives this phenotype (20):
- ari-1 (ariadne 1): ari-1<3747> (somatic clone) PMID:10880484
- ben (bendless): ben<1> PMID:8182464; ben<1> PMID:8394720
- cno (canoe): cno<mis1> PMID:10639730
- Cnx99A (Calnexin 99A): Cnx99A<1> PMID:16423697
- ktub (king tubby): ktub<115-4> (conditional) PMID:23228091
- Lrpprc2 (Leucine-rich pentatricopeptide repeat containing 2): Lrpprc2<E> (adult stage, progressive, somatic clone, conditional) PMID:26176594; Lrpprc2<A> (adult stage, progressive, somatic clone, conditional) PMID:26176594
- mbl (muscleblind): mbl<E27> PMID:9334280; mbl<E127> PMID:9334280; mbl<k05507b> PMID:9334280; 2 more
- ninaE (neither inactivation nor afterpotential E): ninaE<1> PMID:7751943; ninaE<17> PMID:8504931; ninaE<17> PMID:9245510; 14 more
- ninaG (ninaG): ninaG<P330> PMID:15640158
- norpA (no receptor potential A): norpA<EE5> PMID:11086989
- oc (ocelliless): oc<uvi> PMID:12967559
- ort (ora transientless): ort<1> PMID:8885197; ort<1> PMID:2004416; ort<unspecified> PMID:1569127
- prom (prominin): prom<2> PMID:11782408
- Rab6 (Rab6): Rab6<Q71L.ninaE> PMID:9685396
- rdgA (retinal degeneration A): rdgA<unspecified> PMID:1569127
- rdgB (retinal degeneration B): rdgB<T59E.ninaE> PMID:9334340; rdgB<su100> PMID:9927463; rdgB<9> PMID:2296574; 1 more
- rdgB::Rnor\Pitpna: rdgB::Rnor\Pitpna<ninaE.PM> PMID:9334340
- rdgC (retinal degeneration C): rdgC<306> PMID:11086990
- Su(rdgB)116 (Su(rdgB)116): Su(rdgB)116<116> PMID:9927463
- ttk (tramtrack): ttk<1> PMID:8504931
